Relations of Homo sapiens RASA3 in curated interaction databases, through Pathway Commons

RASA3 interacts with APP (BioGRID) [PMID 21832049]; ARHGAP19 (BioGRID) [PMID 22939629]; C11orf52 (BioGRID) [PMID 34079125]; CDC42 (BioGRID) [PMID 31871319]; CXADR (BioGRID) [PMID 34079125]; EID1 (BioGRID) [PMID 26631746]; FES (HPRD) [PMID 7691175]; GAPVD1 (BioGRID) [PMID 26344197]; GJA1 (BioGRID) [PMID 34079125]; GNAI2 (BioGRID) [PMID 18952607]; GNAI3 (BioGRID) [PMID 18952607]; HCK (BioGRID/HPRD) [PMID 7782336]; HNRNPL (BioGRID) [PMID 28611215]; LYN (BioGRID) [PMID 34079125]; MYC (BioGRID) [PMID 29467282]; NUDCD2 (BioGRID) [PMID 32665550]; PPP2R2D (IntAct/BioGRID) [PMID 28330616]; RAC1 (BioGRID) [PMID 31871319]; RAC2 (BioGRID) [PMID 31871319]; RAC3 (BioGRID) [PMID 31871319]; RACK1 (BioGRID/HPRD) [PMID 11350068]; RAP1A (HPRD) [PMID 2158984]; RHOD (BioGRID) [PMID 31871319]; RHOF (BioGRID) [PMID 31871319]; RHOJ (BioGRID) [PMID 31871319].
RASA3 interacts with RHOV (BioGRID) [PMID 31871319]; SPTB (BioGRID) [PMID 22939629]; TBCEL (BioGRID) [PMID 35831314]; TOP3B (BioGRID) [PMID 35748872]; TRIM67 (BioGRID) [PMID 36215168]; ZBTB18 (IntAct) [PMID 35800763].